# ZNF735 (zinc finger protein 735)

Organism: Homo sapiens
Source: ChEA3 tissue library, cervix
Content: genes co-expressed with the factor in samples of this tissue

Co-expressed genes (300):
RP11-521P1.1, BTBD7P2, HMGB3P30, NDUFA5P5, RP11-536C10.11, RP11-162D9.1, RP1-107N3.1, DSTNP4, LEUTX, RP11-61F5.1, GTF2IP6, IGHEP1, ACTR3BP2, RNASE9, CTD-2576D5.3, RP11-678G14.5, NUP58P1, RP11-529A4.12, RP3-508D13.1, UBE2V2P1, ZNF72BP, RP11-775B15.3, RP11-407A16.1, RP11-382F24.1, TIMM17BP1,
TRBV13, FAM187B, RP4-570O12.2, FAM47DP, FAM177A1P1, RP11-417D4.1, NFU1P1, RPL23AP73, RPIAP1, HNRNPFP1, AC007568.1, SLC25A51P1, CTD-2012B7.1, RP11-35D5.4, SPATA31D3, RP11-561N12.2, TAS2R60, DASS-23B5.2, E2F6P3, RP11-613H2.3, CTD-2325K12.1, RP13-395E19.2, BNIP3P15, GCG, NUDT19P5,
RFPL3, KRT72, TRIM53AP, RPL7P29, RP11-462H3.2, RP11-195F19.29, SPATA31D4, GLTPP1, RP11-367O10.1, CTC-505O3.1, TUBB8P8, IGBP1P3, RP11-640I15.2, RP11-1348G14.7, RP11-218E15.1, RP11-136I13.1, RP11-316E14.2, RP11-383G10.1, CTD-2611O12.6, TIMCCP1, RP11-58A17.3, PCDHB17P, FAM8A4P, RP11-1360M22.10, TCP11X3P,
UBE2D3P4, EIF3IP1, NAMPTP3, UBE2CP4, NDUFB9P3, SPATA31E1, OR7E62P, RP11-402P6.3, RP11-402P6.4, ETV3L, ATP5MFP3, CTD-2269E23.4, FMO11P, RP11-703P11.1, AARS1P1, ABC12-47043100G14.2, ABC9-43961700F1.1, ABCB10P1, ABHD17AP8, AC002127.2, AC004386.3, AC004866.1, AC005042.1, AC005176.3, AC005357.1,
AC005626.3, AC006070.12, AC006133.3, AC006133.7, AC006328.1, AC006335.10, AC006335.6, AC006366.3, AC006390.4, AC006445.1, AC006499.9, AC006987.5, AC006989.2, AC007115.3, AC007274.2, AC007274.5, AC007322.1, AC007322.3, AC007322.5, AC007322.7, AC007742.3, AC007967.3, AC007967.4, AC008173.1, AC008622.1,
AC008641.1, AC008746.10, AC008984.5, AC009121.1, AC009161.1, AC009237.13, LINC03052, AC009237.4, AC009237.5, AC009237.6, AC009491.1, AC009491.2, AC009494.3, AC009892.2, AC009892.5, AC009892.9, AC009947.2, AC009965.1, AC010086.5, AC010141.1, AC010141.4, AC010141.6, AC010141.8, AC010153.3, AC010518.2,
AC010518.3, AC010655.1, AC010731.6, AC011233.2, AC011380.1, AC011998.2, AC012005.2, AC012075.1, AC012363.1, AC013269.5, AC013442.1, AC016694.2, AC016734.1, AC016907.2, AC016991.1, AC017019.1, AC018880.2, AC018892.8, AC018902.1, AC019185.3, AC022210.1, AC023128.2, AC023274.4, AC023274.6, AC024361.1,
AC026449.1, AC037482.2, AC053503.2, AC055866.1, AC062016.1, AC063956.1, AC063956.2, AC068135.1, AC068287.1, AC069499.1, AC073130.2, AC078899.4, AC079767.3, AC083939.1, AC084121.14, AC087499.8, AC087651.1, AC087651.2, AC091069.1, AC091304.1, AC092421.1, AC092601.1, AC092628.3, AC097463.2, AC098784.1,
AC103563.2, AC103563.6, AC104389.1, AC104389.2, AC104581.1, AC105009.1, AC106883.1, AC114755.2, AC126407.1, AC127391.3, AC133104.2, AC136896.2, AC151960.1, ACTR3BP1, ACTR3BP6, AE000659.41, AE000660.21, AF196972.10, AF228730.13, AF254982.2, AGGF1P5, AGGF1P6, AGKP1, AL049872.1, AL135842.1,
AL138751.1, AL158839.1, AL162426.1, AL356135.1, AL645922.1, ALDH7A1P3, ALDH7A1P4, AMELY, AP000244.11, AP000350.8, AP000435.3, AP000457.2, AP000567.27, AP001506.1, AP001888.1, APOBEC3AP1, ARAFP1, ARAFP3, ARL2BPP8, ARSDP1, ARSFP1, ATG4AP1, ATP5F1AP8, ATP5F1EP1, ATP5MGP5,
ATP6V0E1P4, AZU1P1, BNIP3P18, BNIP3P2, BNIP3P23, BNIP3P31, BNIP3P34, BPY2, BPY2B, BPY2C, BPY2DP, BRK1P2, LINC02914, C1QL1P1, CDRT15P5, C2orf69P3, C2orf69P4, CDRT15P2, CDX4, CDY1, CDY10P, CDY11P, CDY12P, CDY13P, CDY14P,
CDY15P, CDY17P, CDY18P, CDY19P, CDY1B, CDY20P, CDY22P, CDY23P, CDY2A, CDY2B, CDY3P, CDY4P, CDY5P, CDY6P, CDY8P, CDY9P, CEACAMP3, CFTRP1, CFTRP2, CFTRP3, CH17-184J24.2, CH17-184J24.3, CH17-184J24.4, CH17-212P11.6, CH17-220P3.1
